# AGAP1

Organism: Homo sapiens
Source: miEAA, NPInter mature

microRNAs (9):
hsa-miR-103a-2-5p, hsa-miR-1225-3p, hsa-miR-1307-3p, hsa-miR-147a, hsa-miR-3162-5p, hsa-miR-324-3p, hsa-miR-4277, hsa-miR-496, hsa-miR-505-3p
